Organism: Homo sapiens
Source: MSigDB 2026.2.Hs, KEGG MEDICUS pathways

Members (5):
GAD1, GAD2, GLS, GLS2, SLC32A1

Gene set: KEGG_MEDICUS_REFERENCE_GLUTAMINE_METABOLISM_AND_TRANSPORT_IN_NEURON
Pathway Definition from KEGG: Glutamine -- GLS -> Glutamate(cyto) -- GAD -> GABA(cyto) -- VGAT -> GABA(vesicular). Glutamine metabolism and transport in neuron. Pathway ID: N01893. Pathway type: Reference. Pathway class: nt06544 Neuroactive ligand signaling.
Exact source: N01893
